autistic behavior
Homo sapiens, Harmonizome dataset GWASdb SNP-Phenotype Associations

Link: http://jjwanglab.org/gwasdb/gwasdb2/gwasdb2/go_trait/HP:0000729
Set type: phenotype
Association: gene-phenotype associations by manual GWAS curation
Measurement: genetic association by data aggregation from genome-wide association and other genetic association studies

Genes (108):
TRIM26, ITIH3, MIR137HG, CNNM2, ANK3, SYNE1, CACNA1C, PDZK1, POLR1H, NT5C2, AS3MT, CACNB2, CSMD1, TENM4, MUCL3, TCF4, RERE, PALS2, BRD2, SPAG16, PALB2, KIF21B, PPP2R2B, ANKS1B, SEMA3A,
MRM2, SNORC, ZMIZ1, MAD1L1, GLT8D1, GRIK1, KMT2A, PIAS3, NTRK3, GRIN2A, PRPF3, CLEC17A, NEURL1, ZNF804A, HDAC4, MIPOL1, SLC13A1, CNTNAP2, LOC100506207, CNTN5, PRKCE, PSD3, PRKAA1, TTC33, MACROD2,
TMEM132B, PCDH15, MYO1E, FLJ46010, SLC22A15, YEATS2, ERBB4, ZBTB16, RASSF5, LIPG, SYNE2, TAF1C, RPH3AL, LAMA1, GALNT14, PARD3B, SLC39A11, GUCY1A2, SLC23A2, RAC1, ZNF827, ERG, SORCS1, CTNND2, DNER,
CDKAL1, SLC22A3, PC, DCLK2, NTM, PPP2R5C, RIC8B, FHIT, RASGRP4, SLTM, CBFA2T3, PRKCB, TTI1, SKAP1, FAM171A1, KLHDC10, BNC2, TSHZ1, ACTN2, GANC, THBS4, MYO5B, JPH4, BCAS3, APOBEC4,
RNF111, RIMS2, GFRA1, CEP78, RGL1, ADGB, TGFB1, ATMIN
